negative regulation of DNA recombination
Gallus gallus, Gene Ontology annotations

Any process that stops, prevents, or reduces the frequency, rate or extent of DNA recombination.

Identifier: GO:0045910
Synonyms: down regulation of DNA recombination; down-regulation of DNA recombination; downregulation of DNA recombination
Parent terms: is a regulation of DNA recombination; is a negative regulation of DNA metabolic process
Regulates: negatively regulates DNA recombination
Child terms with annotated genes: negative regulation of isotype switching (2); negative regulation of mitotic recombination (2); negative regulation of DNA recombination at telomere (3); negative regulation of double-strand break repair via homologous recombination (19)
Aspect: biological process
Evidence codes: IBA biological aspect of ancestor; IEA electronic annotation

Genes annotated directly (1):
- RTEL1 (regulator of telomere elongation helicase 1): involved in, IBA; IEA

Genes annotated directly: involved in, IEA (4):
BLM, MSH2, MSH3, MSH6

Genes annotated directly: involved in, IBA (8):
- H1-1R (H1.1R linker histone, cluster member)
- H1-03 (H1.03 linker histone, cluster member)
- H1-0 (H1.0 H5 linker histone)
- P09987
- H1-01 (H1.01 linker histone, cluster member)
- A0A8V0YP06
- H1-010 (H1.010 linker histone, cluster member)
- H1-1L (H1.1L linker histone, cluster member)

Further genes annotated to more specific terms (25):
A0A8V0XUV6, A0A8V1A9M9, ABL1, BCL6, C1QBP, CGAS, FANCB, FBXO18, FIGNL1, FIRRM, HELB, KLHL15, PARP3, PARPBP, PLK1, POLQ, RADX, RIF1, SHLD2, SHLD3, SMCHD1, TERF2, TERF2IP, TP53BP1, UBQLN4
